# negative regulation of 3'-UTR-mediated mRNA stabilization (GO:1905869)

Organism: Mus musculus
Source: miEAA, GO Annotations indirect mature

microRNAs (1):
mmu-miR-324-3p
